Set: AVHL(WBbt:0003849)
Species: Caenorhabditis elegans
Database: WormEnrichr library Anatomic Associations WormBase 2018
Set type: genes associated with an anatomical structure

Genes (11):
cam-1, ida-1, flp-12, unc-9, inx-12, unc-103, lgc-57, tmc-1, lin-11, ser-2, unc-42
